# M16.67

Organism: Homo sapiens
Source: BloodGen3 blood transcription modules
Method: co-expression across 16 blood transcriptome conditions

Genes (33):
ACKR1, ARG1, CDKN2D, CEACAM4, CSGALNACT1, CXCL1, CXCL6, ECHDC3, GADD45G, GPR84, HLA-A29.1, HLA-DRB4, INSM1, ITGAX, KIR2DL1, LOC152195, LOC641996, LOC642788, LOC648998, LOC731682, HS.544831, MEGF9, NSUN7, ORM1, PLSCR1,
POLL, PPP1R3B, PPP2R3A, PSG9, SIGLEC5, THBS1, UTS2, VAPA

Module aggregate: A33
